Organism: Dictyostelium discoideum
Source: Gene Ontology annotations
Aspect: cellular component
Evidence codes: IBA biological aspect of ancestor; IC inferred by curator; ISS sequence or structural similarity

Genes annotated directly (3):
- bkdA (3-methyl-2-oxobutanoate dehydrogenase): part of, IC; IBA
- bkdB (3-methyl-2-oxobutanoate dehydrogenase): part of, ISS; IBA
- bkdC: part of, IBA

GO term: branched-chain alpha-ketoacid dehydrogenase complex
A multi-enzyme complex that catalyzes the oxidative decarboxylation of branched-chain alpha-ketoacids derived from L-leucine, L-isoleucine, and L-valine to branched-chain acyl-CoAs. The complex comprises multiple copies of three enzymes referred to as E1, E2 and E3: branched-chain alpha-ketoacid dehydrogenase (E1, a heterotetramer of two alpha and two beta subunits), dihydrolipoyl transacylase (E2), and dihydrolipoamide dehydrogenase (E3). Additional proteins may also be present.
Identifier: GO:0160157
Synonyms: BCKD complex; BKDH complex
Parent terms: is a alpha-ketoacid dehydrogenase complex; is a transferase complex
